# ABplaapaap

Organism: Caenorhabditis elegans
Source: WormBase anatomy annotations

embryonic cell

Genes expressed here (6):
- ceh-43 (Homeobox domain-containing protein;Homeobox protein ceh-43): WBPaper00040986 | enriched, WBPaper00061340
- egl-18 (Putative transcription factor egl-18): WBPaper00004833 | enriched, WBPaper00061340
- elt-6 (Transcription factor elt-6): WBPaper00040986; WBPaper00004833
- hcp-3 (Histone H3-like centromeric protein hcp-3): enriched, WBPaper00061340 | uncertain, WBPaper00005281
- ten-1 (EGF-like domain-containing protein;Teneurin-1;Tox-GHH domain-containing protein): WBPaper00025239
- unc-130 (Forkhead box protein unc-130): WBPaper00040986 | enriched, WBPaper00061340

Genes expressed here: WBPaper00040986 (7):
C25D7.10, cdc-5L, die-1, egl-5, eor-1, fkh-4, zip-8

Genes expressed here: enriched, WBPaper00061340 (296):
F47G4.4, C08B11.9, hil-2, inx-2, aat-3, fbxc-40, mib-1, sws-1, ify-1, ncbp-1, fbxb-40, cutl-29, lgl-1, sqv-6, his-72, alr-1, mis-12, cyb-3, shc-2, gck-4, sex-1, lbp-1, toe-2, T13G4.4, dohh-1,
atz-1, F54D5.9, fbxb-102, fbxb-66, C06E1.1, F54D5.5, mcm-7, C17G1.5, F40G9.6, C07D10.5, R05D3.8, cutl-25, cutl-16, par-3, cdk-7, apr-1, sap-49, trd-1, sox-2, npr-29, ztf-29, gmap-1, F35D2.3, rsa-2, crb-1,
F36H5.8, npr-16, K07H8.2, Y94H6A.5, C16A3.6, F52B5.7, duxl-1, ZK1053.4, klp-19, set-1, htz-1, T06A10.107, dao-5, F33H2.6, tba-9, inx-3, tba-2, vav-1, C47D12.4, dph-1, F36H5.4, F44F1.6, hst-2, ztf-13, Y46G5A.8,
W04A8.1, bath-9, K04B12.2, swsn-4, cav-1, F14B6.3, Y44F5A.1, pros-1, T05H4.11, dsh-2, T05A7.3, R04A9.9, tbx-11, hil-3, ced-8, F59C12.4, cyb-1, mzt-1, pop-1, dpm-3, snr-3, T28B8.1, Y47G6A.9, npr-11, tac-1,
ZK355.2, cht-1, bub-1, ptp-3, Y69A2AR.28, npr-21, enee-1, F55F8.2, fbxb-37, T05A7.7, cec-5, baf-1, zyg-9, ubh-4, Y82E9BR.17, str-162, ZK643.2, nosr-1, fbxb-112, ZK512.1, lnp-1, bmk-1, fbxb-10, F22B5.6, hcp-2,
W04A8.4, Y65A5A.1, C16A3.2, suf-1, flh-1, ces-2, gadr-6, K12H4.7, Y17G9B.11, C09F9.1, mel-28, T22F7.3, Y73F8A.13, hmg-1.1, F33H2.3, rnp-4, mix-1, F15A4.2, fbxb-100, knl-2, kbp-2, Y75B8A.18, ptrn-1, C39B5.2, Y52B11A.12,
fzy-1, ctf-18, E02H1.1, ctf-4, F37D6.3, C08F1.6, fbxb-101, B0001.5, smo-1, bath-10, zyg-1, pxd-1, rpb-4, fbxb-62, phf-5, B0041.8, C24H12.1, T26C12.3, Y53F4B.43, slr-2, spdl-1, C08F1.10, pold-2, rpoa-49, F22F4.5,
unc-71, Y69A2AR.32, C35E7.5, rbm-3.2, B0285.3, sem-2, nlp-66, K03H1.11, rsa-1, srlf-31, C01A2.1, dlg-1, C33E10.1, efhd-1, lig-1, ral-1, F54H12.5, cdk-1, ceh-37, zig-10, K07C5.13, cks-1, mdt-9, fkb-7, polk-1,
his-24, sri-67, T21E12.5, pab-2, sgo-1, sax-3, arp-6, tir-1, dex-1, vab-3, lsy-22, set-10, H14E04.2, ZK909.6, rsr-2, cutl-9, Y51H7C.15, hat-1, elks-1, R04A9.7, C49H3.3, sto-1, cya-1, dap-1, F33E11.3,
fld-1, ppm-1.D, pir-1, nhr-173, sas-5, Y94H6A.3, pbrm-1, ruvb-1, parp-2, cdk-2, mdf-2, baz-2, F09C8.2, ergi-2, nsy-1, Y15E3A.5, sup-26, F53F4.11, gphr-2, rde-4, R04E5.9, T05H10.4, F54E7.9, F36H5.13, hlh-2,
ins-30, kin-10, smu-2, zen-4, lron-11, Y24F12A.1, coh-1, afd-1, C33A11.2, igcm-3, C17H12.3, ret-1, ZC190.4, lpd-2, lbp-2, ddr-2, unc-33, Y106G6H.16, ham-1, Y45G5AM.7, gadr-5, K05C4.7, Y37E3.30, snr-6, knl-1,
mdf-1, rsl-24D1, nemp-1, lin-56, chaf-1, cpf-1, Y43F8B.2, ani-1, mdt-18, dop-4, hrpa-1, Y46G5A.7, hcp-4, sas-7, cam-1, lelo-4, gcna-1, Y71F9AL.7, taf-6.1, atg-10, let-418

Identifier: WBbt:0006518
Parent terms: is a embryonic cell
